# Autoimmune interstitial lung disease-arthritis syndrome

Organism: Homo sapiens
Source: Orphanet rare diseases and associated genes

A rare genetic systemic or rheumatologic disease characterized by interstitial lung disease (often with pulmonary hemorrhage) and inflammatory arthritis, associated with high-titer autoantibodies (including anti-nuclear and anti-neutrophil cytoplasmic antibodies, and rheumatoid factor). Patients present from infancy to adolescence with tachypnea, cough, hemoptysis, and/or joint pain. Some patients may also develop glomerular disease.

Associated genes (1):
- COPA (coat protein complex I subunit alpha): disease-causing germline mutation(s), PMID:25894502

Identifier: ORPHA:444092
Parent terms: is a Genetic systemic disease with glomerulopathy as a major feature; is a Genetic interstitial lung disease; is a Rare genetic systemic or rheumatologic disease; is a Secondary interstitial lung disease specific to childhood associated with a systemic disease; is a Systemic autoimmune disease; is a Rare pediatric systemic disease
